Organism: Macaca mulatta
Source: Gene Ontology annotations
Aspect: biological process
Evidence codes: IEA electronic annotation

Genes annotated directly (1):
- VRK2 (VRK serine/threonine kinase 2): involved in, IEA

Further genes annotated to more specific terms (3):
OTUD4, TAX1BP1, IL1RN

GO term: regulation of interleukin-1-mediated signaling pathway
Any process that modulates the frequency, rate or extent of interleukin-1-mediated signaling pathway.
Identifier: GO:2000659
Synonyms: regulation of IL-1-mediated signaling pathway; regulation of interleukin-1-mediated signalling pathway
Parent terms: is a regulation of cytokine-mediated signaling pathway
Regulates: regulates interleukin-1-mediated signaling pathway
Child terms with annotated genes: negative regulation of interleukin-1-mediated signaling pathway (3)
